Disease: autosomal recessive chronic granulomatous disease 1
Species: Danio rerio
Database: Alliance of Genome Resources disease annotations
Description: A chronic granulomatous disease characterized by autosomal recessive inheritance that has material basis in mutation in the NCF1 gene on chromosome 7q11.23.
Identifier: DOID:0070192
Synonyms: autosomal recessive chronic granulomatous disease cytochrome b-positive type I; CDG1; CGD1; CGD, autosomal recessive cytochrome B-positive, type I; chronic granulomatous disease due to deficiency of NCF-1; chronic granulomatous disease due to NCF1 deficiency
Parent terms: is a autosomal recessive disease; is a chronic granulomatous disease
Evidence codes: IEA electronic annotation

Associated genes (1):
- ncf1 (neutrophil cytosolic factor 1): implicated via orthology, IEA based on NCF1 (Hsa), Ncf1 (Mmu)
